Legius syndrome
Homo sapiens, DISEASES (Jensen lab), knowledge channel; confidence from 1 to 5

A RASopathy characterized by multiple cafe-au-lait macules and possible skin fold freckling without neurofibromas, optic gliomas, or Lisch nodules that has material basis in heterozygous mutation in the SPRED1 gene on chromosome 15q14.

Identifier: DOID:0070484
Synonyms: LGSS; neurofibromatosis type 1-like syndrome; NF1-like syndrome; NFLS; SPRED1-RELATED DISORDER
Parent terms: is a autosomal dominant disease; is a RASopathy; is a Cafe-au-Lait Spots

Genes annotated directly (1):
- SPRED1 (sprouty related EVH1 domain containing 1): confidence 5, MedlinePlus
